Organism: Arabidopsis thaliana
Source: Gene Ontology annotations
Aspect: molecular function
Evidence codes: IMP mutant phenotype

Genes annotated directly (1):
- SUR1 (Tyrosine transaminase family protein): enables, IMP PMID:14871316

GO term: S-alkylthiohydroximate lyase activity
Catalysis of the conversion of a S-alkylthiohydroximate to a thiohydroximate.
Identifier: GO:0080108
Parent terms: is a carbon-sulfur lyase activity
